Organism: Caenorhabditis elegans
Source: WormEnrichr library Coexpression Predicted GO Biological Process 2018
Set type: genes predicted for the term from their co-expression with genes already linked to it

Genes (199):
aagr-1, aagr-2, abhd-3.1, abhd-3.2, abt-4, AC3.5, ace-2, acl-7, acox-1.1, acox-1.4, acox-1.6, acox-3, acs-1, act-5, adt-2, aldo-1, alp-1, aman-3, apy-1, asg-2, asm-2, asp-1, asp-2, asp-3, asp-5,
B0303.11, B0395.3, bar-1, bas-1, bcat-1, bckd-1B, C01B10.3, C14H10.3, C18B2.5, C26B9.5, C37C3.2, C38H2.2, catp-5, catp-7, cept-1, cnnm-2, copa-1, copb-1, copg-1, cpna-1, cpr-4, cpt-2, cpz-2, csq-1, ctl-1,
ctl-2, ctsa-1.1, ctsa-2, ctsa-3.1, cyp-33C7, cyp-33C9, cyp-34A9, D2030.2, daf-22, dhcr-24, dhs-28, dpyd-1, eat-6, ech-5, elo-1, elo-3, emb-8, erm-1, ets-4, F32H5.1, F35C8.5, F56F10.1, fat-2, fat-4, fat-5,
fat-6, fbl-1, fbp-1, fshr-1, gas-1, gba-1, gcp-2.1, gcy-12, glc-1, glna-1, gly-5, gob-1, gon-2, got-1.2, gpd-2, gpd-3, gpdh-2, gta-1, gtl-1, haao-1, hacl-1, haf-4, haf-9, hpd-1, hyl-2,
inx-16, itr-1, K02F3.2, K07E3.4, K12H4.7, kat-1, kcc-1, kcc-2, klf-1, ldp-1, lev-11, lfe-2, lgmn-1, lonp-2, ltah-1.2, mak-1, mans-2, maoc-1, mdh-1, mlc-1, mrp-1, mrp-3, mxl-3, ncr-1, nep-2,
nhr-8, nhr-80, nhx-8, nkb-3, nrf-5, nspg-6, nuo-5, oatr-1, osm-11, pah-1, pbo-4, pck-2, pcp-1, pcp-2, pcp-3, pde-6, pept-3, pgm-1, pgp-11, pgp-3, pmt-1, pmt-2, pod-2, prdh-1, prk-1,
prx-11, prx-13, pyk-2, R07E3.1, R08F11.1, R09F10.1, R11F4.1, rhr-1, sec-23, sek-4, sgk-1, slc-17.6, sma-10, smp-2, snf-3, spl-1, spl-3, sptl-1, srdh-1, srp-6, strt-10, swt-1, T04B8.5, tbc-14, tdo-2,
tmem-135, tnt-2, tpi-1, trak-1, tub-2, unc-27, vglu-2, vha-16, vha-20, vha-5, vha-6, Y105C5A.24, Y32F6A.4, Y32F6A.5, Y32F6B.1, Y38F2AR.12, Y41D4A.4, Y47G6A.5, Y51A2D.13, Y70G10A.3, Y7A5A.1, Y92H12A.2, zipt-2.1, ZK550.6

Gene list: monocarboxylic acid metabolic process (GO:0032787)
